GO term: calcium, potassium:sodium antiporter activity
Species: Drosophila melanogaster
Database: Gene Ontology annotations
Description: Enables the transfer of a solute or solutes from one side of a membrane to the other according to the reaction: Ca2+(in) + K+(in) + Na+(out) = Ca2+(out) + K+(out) + Na+(in).
Identifier: GO:0008273
Parent terms: is a calcium:sodium antiporter activity; is a solute:potassium antiporter activity
Aspect: molecular function
Evidence codes: IBA biological aspect of ancestor; IDA direct assay; ISS sequence or structural similarity

Genes annotated directly (5):
- CG1090 (uncharacterized protein): enables, ISS; IBA
- CG12061 (uncharacterized protein): enables, IBA
- CG17167 (uncharacterized protein): enables, IBA
- Nckx30C (Nckx30C): enables, IDA PMID:10545508; IDA PMID:12502573; IDA PMID:15193862; IBA; 1 more
- zyd (zydeco): enables, IBA
